Set: peripheral vascular disease
Species: Homo sapiens
Database: Harmonizome dataset GWASdb SNP-Disease Associations
Description: A vascular disease that is characterized by obstruction of larger arteries not within the coronary, aortic arch vasculature, or brain. (Human Disease Ontology, DOID_341)
Link: http://jjwanglab.org/gwasdb/gwasdb2/gwasdb2/go_trait/DOID:341
Set type: disease
Association: gene-disease associations by manual GWAS curation
Measurement: genetic association by data aggregation from genome-wide association and other genetic association studies

Genes (14):
CDKN2B-AS1, OSBPL10, ANK1, FSTL5, UBR2, CDKN2B, AHCTF1, GRIK2, LINC00578, LGI1, CCDC38, IDE, DAB2IP, GRAMD1C
